Organism: Mus musculus
Source: miEAA, miRTarBase mature

microRNAs (16):
- mmu-miR-149-5p
- mmu-miR-15a-5p
- mmu-miR-181a-5p
- mmu-miR-190a-5p
- mmu-miR-190b-5p
- mmu-miR-1954
- mmu-miR-340-5p
- mmu-miR-369-3p
- mmu-miR-374c-5p
- mmu-miR-425-5p
- mmu-miR-483-5p
- mmu-miR-494-3p
- mmu-miR-667-3p
- mmu-miR-743a-3p
- mmu-miR-743b-3p
- mmu-miR-9-5p

microRNA set: Elovl5
